Set: Human adenovirus 55 128.9 kDa DNA polymerase
Species: Homo sapiens
Database: Enrichr library Virus-Host PPI P-HIPSTer 2020
Set type: human proteins that interact, or are predicted to interact, with a virus or viral protein
Resource: http://phipster.org/

Genes (11):
APP, CDK2, CTNNB1, EGFR, ELAVL1, FN1, GRB2, SRC, SUMO2, UBD, YWHAE
